# ZNF184

Organism: Homo sapiens
Source: miEAA, miRTarBase mature

microRNAs (2):
hsa-miR-192-5p, hsa-miR-215-5p
